Negative regulators of hippo signaling pathway (SWH-N)
Drosophila melanogaster, FlyBase signaling pathways

Identifier: FBgg0000916
Parent terms: subgroup of Hippo signaling pathway (SWH)

Members (49):
Ack, Akt, aPKC, Arf1, Bruce, Cdk7, ci, Cka, CkIalpha, Cul1, dachs, Dlg5, Dlish, ds, Fgop2, Herc4, Hipk, jub, lic, Mekk1, Mnat9, mnb, Mob4, mts, p38b,
par-1, Patronin, POSH, Pp2A-29B, Prosap, Rap1, Rassf, Sik2, Sik3, SkpA, Slmap, slmb, Smurf, Src64B, sti, Strip, Strn-Mlck, Su(dx), TER94, Usp7, wap, wdb, wrd, Zyx
